# palmitoyltransferase activity

Organism: Danio rerio
Source: Gene Ontology annotations
Aspect: molecular function
Evidence codes: IBA biological aspect of ancestor; IEA electronic annotation; ISS sequence or structural similarity

Catalysis of the transfer of a palmitoyl (CH3-[CH2]14-CO-) group to an acceptor molecule.

Genes annotated directly (3):
- hhat (hedgehog acyltransferase): enables, IBA
- zdhhc16a (zDHHC palmitoyltransferase 16a): enables, IEA; ISS; IBA
- zdhhc18a (zDHHC palmitoyltransferase 18a): enables, IEA; ISS

Genes annotated directly: enables, IEA (21):
si:ch211-223a10.1, zdhhc1, zdhhc11, zdhhc12a, zdhhc12b, zdhhc13, zdhhc14, zdhhc17, zdhhc18b, zdhhc2, zdhhc20a, zdhhc20b, zdhhc21, zdhhc22, zdhhc23a, zdhhc23b, zdhhc24, zdhhc3a, zdhhc6, zdhhc7, zdhhc9

Genes annotated directly: enables, IEA; IBA (4):
zdhhc5a, zdhhc16b, zdhhc8b, zdhhc5b

Further genes annotated to more specific terms (8):
cpt1aa, cpt1ab, cpt1b, cpt2, sptlc2a, sptlc3, sptssa, sptssb

Identifier: GO:0016409
Parent terms: is a acyltransferase activity, transferring groups other than amino-acyl groups
Child terms with annotated genes: O-palmitoyltransferase activity (4); C-palmitoyltransferase activity (4); protein-cysteine S-palmitoyltransferase activity (27)
